Organism: Caenorhabditis elegans
Source: Gene Ontology annotations
Aspect: cellular component
Evidence codes: IBA biological aspect of ancestor; IEA electronic annotation; ISS sequence or structural similarity

Genes annotated directly (4):
- F45G2.8: part of, IEA
- F56B3.11: part of, IEA; IBA
- timm-17B.1: part of, IEA; IBA
- timm-23: part of, ISS; IBA

Genes annotated directly: part of, IBA (4):
romo-1, scpl-4, timm-17B.2, Y94A7B.11

Further genes annotated to more specific terms (3):
tin-44, C34C12.8, dnj-21

GO term: TIM23 mitochondrial import inner membrane translocase complex
The protein transport machinery of the mitochondrial inner membrane that typically transports proteins that possess a matrix-targeting N-terminal presequence. The TIM23 complex contains three essential Tim proteins: Tim17 and Tim23 are thought to build a preprotein translocation channel while Tim44 interacts transiently with the matrix heat-shock protein Hsp70 to form an ATP-driven import motor.
Identifier: GO:0005744
Synonyms: mitochondrial inner membrane pre-sequence translocase complex; mitochondrial inner membrane presequence translocase complex; Tim23 complex
Parent terms: is a inner mitochondrial membrane protein complex
Child terms with annotated genes: PAM complex, Tim23 associated import motor (4)
